# BMP receptor activity

Organism: Bos taurus
Source: Gene Ontology annotations
Aspect: molecular function
Evidence codes: IEA electronic annotation; ISS sequence or structural similarity

Combining with a member of the bone morphogenetic protein (BMP) family, and transmitting a signal across the plasma membrane to initiate a change in cell activity.

Genes annotated directly (1):
- ACVR2A (activin A receptor type 2A): enables, ISS

Genes annotated directly: enables, IEA (4):
ACVRL1 BMPR1B BMPR2 SOSTDC1

Identifier: GO:0098821
Parent terms: is a transmembrane receptor protein serine/threonine kinase activity
